negative regulation of reactive oxygen species biosynthetic process
Homo sapiens, miEAA, miRPathDB GO Biological process mature

microRNAs (3):
hsa-miR-128-1-5p, hsa-miR-1180-3p, hsa-miR-203a-3p
